# TG(20:1(11Z)/18:1(11Z)/18:2(9Z,12Z))

Organism: Homo sapiens
Source: Harmonizome dataset HMDB Metabolites of Enzymes
Set type: metabolite
Association: protein-metabolite associations by manual literature curation
Measurement: association by literature curation

Genes (34):
- APOA1 (apolipoprotein A1)
- APOA4 (apolipoprotein A4)
- APOA5 (apolipoprotein A5)
- APOB (apolipoprotein B)
- APOC3 (apolipoprotein C3)
- APOE (apolipoprotein E)
- CD36 (CD36 molecule (CD36 blood group))
- CEL (carboxyl ester lipase)
- CES1 (carboxylesterase 1)
- CETP (cholesteryl ester transfer protein)
- CPT1A (carnitine palmitoyltransferase 1A)
- CPT1B (carnitine palmitoyltransferase 1B)
- CPT2 (carnitine palmitoyltransferase 2)
- DGAT1 (diacylglycerol O-acyltransferase 1)
- DGAT2 (diacylglycerol O-acyltransferase 2)
- LIPA (lipase A, lysosomal acid type)
- LIPC (lipase C, hepatic type)
- LIPE (lipase E, hormone sensitive type)
- LIPF (lipase F, gastric type)
- LIPG (lipase G, endothelial type)
- LPL (lipoprotein lipase)
- MGLL (monoglyceride lipase)
- MOGAT1 (monoacylglycerol O-acyltransferase 1)
- MOGAT2 (monoacylglycerol O-acyltransferase 2)
- MOGAT3 (monoacylglycerol O-acyltransferase 3)
- MTTP (microsomal triglyceride transfer protein)
- P4HB (prolyl 4-hydroxylase subunit beta)
- PLB1 (phospholipase B1)
- PNLIP (pancreatic lipase)
- PNLIPRP1 (pancreatic lipase related protein 1)
- PNLIPRP2 (pancreatic lipase related protein 2 (gene/pseudogene))
- PNPLA3 (patatin like domain 3, 1-acylglycerol-3-phosphate O-acyltransferase)
- PNPLA4 (patatin like domain 4, phospholipase and triacylglycerol lipase)
- SLC27A1 (solute carrier family 27 member 1)

Link: http://www.hmdb.ca/metabolites/HMDB50475
